# response to reactive oxygen species (GO:0000302)

Organism: Rattus norvegicus
Source: miEAA, GO Annotations indirect mature

microRNAs (6):
rno-miR-145-5p rno-miR-423-3p rno-miR-206-3p rno-miR-433-3p rno-miR-1-3p rno-miR-181a-5p
